Set: connexon complex
Species: Homo sapiens
Database: Harmonizome dataset COMPARTMENTS Text-mining Protein Localization Evidence Scores
Description: An assembly of six molecules of connexin, made in the Golgi apparatus and subsequently transported to the plasma membrane, where docking of two connexons on apposed plasma membranes across the extracellular space forms a gap junction. (Gene Ontology, GO_0005922)
Set type: cellular component
Association: protein-cellular component associations from automated text-mining of biomedical literature
Measurement: association by text-mining

Genes (23):
- GJA1 (gap junction protein alpha 1)
- GJB2 (gap junction protein beta 2)
- GJB1 (gap junction protein beta 1)
- GJD4 (gap junction protein delta 4)
- PANX3 (pannexin 3)
- GJB3 (gap junction protein beta 3)
- GJC1 (gap junction protein gamma 1)
- MIP (major intrinsic protein of lens fiber)
- GJB6 (gap junction protein beta 6)
- PANX1 (pannexin 1)
- GJA8 (gap junction protein alpha 8)
- GJC2 (gap junction protein gamma 2)
- GJC3 (gap junction protein gamma 3)
- GJA5 (gap junction protein alpha 5)
- PANX2 (pannexin 2)
- RTN1 (reticulon 1)
- CDH2 (cadherin 2)
- GJA4 (gap junction protein alpha 4)
- DSC3 (desmocollin 3)
- RTN4 (reticulon 4)
- LATS1 (large tumor suppressor kinase 1)
- GLS (glutaminase)
- GLS2 (glutaminase 2)
